Organism: Homo sapiens
Source: Enrichr library Rummagene signatures
Set type: gene sets mined from supplementary tables of open-access papers
Resource: https://rummagene.com/

Labelled down (11):
ASPNAT, CRLF1, ENC1, FBXL12, GLIPR2, MPC1, PAWR, RGS18, TIAM2, TLE3, VEPH1

Gene list: PMC9538974-JCB 202111137 TableS3.xlsx-AD16 EX527 Down Genes GO BP-Unnamed 116
Study: PMC9538974
